# gastric papillary adenocarcinoma

Organism: Homo sapiens
Source: Alliance of Genome Resources disease annotations
Evidence codes: IEP expression pattern

A papillary adenocarcinoma that is located in the stomach.

Associated genes (2):
- GLI1 (GLI family zinc finger 1): marker, IEP PMID:17259107
- SMO (smoothened, frizzled class receptor): marker, IEP PMID:17259107

Identifier: DOID:5593
Synonyms: papillary adenocarcinoma of stomach
Parent terms: is a papillary adenocarcinoma; is a gastric adenocarcinoma
